Organism: Homo sapiens
Source: PanelApp Australia gene panels (green: diagnostic grade; amber: borderline; red: low evidence)

Genes on the panel (156):
- ACTG1: green, (monoallelic; Deafness, autosomal dominant 20/26, MIM# 604717) PMID:29620237 PMID:13680526
- ADAMTS1: red, (biallelic; Nonsyndromic genetic hearing loss MONDO:0019497, ADAMTS1-related) PMID:34135477
- ADGRV1: green, (biallelic; Usher syndrome, type 2C, MIM# 605472) PMID:22147658 PMID:25572244
- AFG2B: green, (biallelic; Deafness, autosomal recessive 119, MIM# 619615) PMID:34626583
- AIFM1: green, (x-linked; Deafness, X-linked 5, MIM# 300614) PMID:25986071
- ALMS1: green, (biallelic; Alstrom syndrome, MIM# 203800) PMID:11941369 PMID:17594715
- ANKRD24: red, (biallelic; sensorineural hearing loss disorder MONDO:0020678, ANKRD24-related)
- ATP11A: green, (monoallelic; Deafness, autosomal dominant 84, MIM# 619810; Auditory neuropathy, autosomal dominant 2, MIM# 620384) PMID:35278131 PMID:36300302
- ATP2B2: green, (monoallelic; Deafness, autosomal dominant 82, MIM# 619804; {Deafness, autosomal recessive 12, modifier of}, MIM# 601386) PMID:30535804 PMID:15829536
- BCS1L: green, (biallelic; Bjornstad syndrome, MIM# 262000; SNHL and pili torti) PMID:26563427 PMID:24172246
- CABP2: green, (biallelic; Deafness, autosomal recessive 93, MIM# 614899) PMID:22981119 PMID:28183797
- CACNA1D: amber, (biallelic; Sinoatrial node dysfunction and deafness, MIM# 614896) PMID:21131953 PMID:15357422
- CCDC50: amber, (monoallelic; Deafness, autosomal dominant 44, MIM#	607453; Childhood onset deafness, progressive) PMID:24875298 PMID:27911912
- CDC14A: green, (biallelic; Deafness, autosomal recessive 32, with or without immotile sperm, MIM# 608653) PMID:29293958 PMID:27259055
- CDH23: green, (biallelic; Deafness, autosomal recessive 12 (MIM # 601386); Usher syndrome, type 1D/F digenic (MIM #601067)) PMID:25468891 PMID:11138009
- CEACAM16 (CEA cell adhesion molecule 16, tectorial membrane component): red, (both monoallelic and biallelic; Deafness, autosomal dominant 4B, MIM# 614614; Deafness, autosomal recessive 113, MIM# 618410) PMID:25589040 PMID:21368133
- CENPP: red, (monoallelic; autosomal dominant nonsyndromic hearing loss; MONDO:0019587) PMID:36071244
- CEP78: green, (biallelic; Cone-rod dystrophy and hearing loss, MIM#617236) PMID:27588452 PMID:28005958
- CHD7: green, (monoallelic; CHARGE syndrome, MIM#	214800)
- CIB2: green, (biallelic; Deafness, autosomal recessive 48, MIM#	609439) PMID:23023331 PMID:23023331
- CLDN14 (claudin 14): green, (biallelic; Deafness, autosomal recessive 29, MIM# 614035) PMID:11163249 PMID:20811388
- CLDN9: green, (biallelic; Deafness, autosomal recessive 116, MIM#619093) PMID:31175426 PMID:19696885
- CLIC5: green, (biallelic; Autosomal recessive nonsyndromic hearing loss 103, MONDO:0014469) PMID:24781754 PMID:17021174
- CLPP: green, (biallelic; Perrault syndrome 3, MIM# 614129) PMID:23541340 PMID:27087618
- CLRN1: green, (biallelic; Usher syndrome, type 3A, MIM# 276902) PMID:11524702 PMID:24596593
- CLRN2 (clarin 2): amber, (biallelic; Non-syndromic hearing loss; Deafness, autosomal recessive 117, MIM#	619174) PMID:33496845
- COCH: green, (both monoallelic and biallelic; Deafness, autosomal dominant 9, MIM# 601369; Deafness, autosomal recessive 110, MIM# 618094) PMID:16151338 PMID:28116169
- COL11A1: green, (monoallelic; Stickler syndrome, type II, MIM# 604841; Marshall syndrome, MIM# 154780)
- COL11A2: green, (both monoallelic and biallelic; Deafness, autosomal dominant 13, MIM# 601868; Deafness, autosomal recessive 53, MIM# 609706) PMID:10581026 PMID:25633957
- COL2A1: green, (monoallelic; Stickler syndrome, type I, MIM108300) PMID:27408751
- COL9A1: green, (biallelic; Stickler syndrome, type IV, MIM#614134)
- COL9A2: green, (biallelic; Stickler syndrome, type V, MIM# 614284) PMID:31090205 PMID:21671392
- COL9A3: green, (biallelic; Stickler syndrome) PMID:30450842 PMID:31090205
- CPD: green, (biallelic; Nonsyndromic genetic hearing loss, MONDO:0019497, CPD-related)
- CRYM: green, (monoallelic; Deafness, autosomal dominant 40, MIM#	616357) PMID:16740909 PMID:24676347
- DIABLO: amber, (monoallelic; Deafness, autosomal dominant 64, MIM#	614152) PMID:10929711 PMID:21722859
- DIAPH1: green, (monoallelic; DIAPH1-related sensorineural hearing loss-thrombocytopenia syndrome, MONDO:0044635) PMID:27707755 PMID:27808407
- DIAPH3: amber, (monoallelic; Auditory neuropathy, autosomal dominant, 1, MIM#609129) PMID:20624953 PMID:23441200
- DMXL2: green, (biallelic; Epileptic encephalopathy, early infantile, 81, MIM#618663, with deafness; Autosomal dominant hearing loss) PMID:31688942 PMID:27657680
- EDN3 (endothelin 3): green, (biallelic; Waardenburg syndrome, type 4B, MIM# 613265) PMID:8630502 PMID:19764030
- EDNRB: green, (both monoallelic and biallelic; Waardenburg syndrome, type 4A, MIM# 277580)
- ELMOD3: red, (both monoallelic and biallelic; Deafness, autosomal dominant 81, MIM# 619500; Deafness, autosomal recessive 88, MIM# 615429) PMID:31628468 PMID:30284680
- EPS8: green, (biallelic; Deafness, autosomal recessive 102, MIM#	615974) PMID:24741995
- EPS8L2: green, (biallelic; Deafness autosomal recessive 106, MIM#	617637) PMID:23918390 PMID:28281779
- ESPN: green, (both monoallelic and biallelic; Deafness, autosomal recessive 36, MIM# 609006; Deafness, neurosensory, without vestibular involvement, autosomal dominant, MIM# 609006) PMID:15286153 PMID:18973245
- ESRP1: red, (biallelic; Deafness, autosomal recessive 109, MIM#	618013) PMID:29107558
- ESRRB: green, (biallelic; Deafness, autosomal recessive 35, MIM#608565) PMID:18179891 PMID:31389194
- EYA1: green, (monoallelic; Branchiootic syndrome 1, MIM# 602588)
- FOXI1 (forkhead box I1): red, (biallelic; enlarged vestibular aqueduct syndrome MONDO:0023069) PMID:9843211 PMID:29242249
- FOXL1: red, (monoallelic; Otosclerosis 11 #MIM620576)
- GAS2: amber, (biallelic; Deafness, autosomal recessive 125, MIM#620877) PMID:33964205
- GATA3: green, (monoallelic; Hypoparathyroidism, sensorineural deafness, and renal dysplasia, MIM# 146255) PMID:10935639 PMID:11389161
- GIPC3 (GIPC PDZ domain containing family member 3): green, (biallelic; Deafness, autosomal recessive 15, MIM# 601869) PMID:21326233 PMID:21660509
- GJB2: green, (both monoallelic and biallelic; Keratitis-ichthyosis-deafness syndrome, MIM#148210; Deafness, autosomal dominant 3A, MIM#601544) PMID:9529365 PMID:14985372
- GOSR2: red, (biallelic; hearing loss, autosomal recessive, MONDO:0019588, GOSR2-related) PMID:37074134
- GPR156: green, (biallelic; Deafness, autosomal recessive 121, MIM# 620551)
- GPSM2: green, (biallelic; Chudley-McCullough syndrome, MIM#	604213) PMID:20602914 PMID:22578326
- GREB1L: green, (monoallelic; Deafness, autosomal dominant 80, MIM#	619274) PMID:29955957 PMID:32585897
- GRHL2: green, (monoallelic; Deafness, autosomal dominant 28, MIM# 608641)
- GRXCR1 (glutaredoxin and cysteine rich domain containing 1): green, (biallelic; Deafness, autosomal recessive 25, MIM# 613285) PMID:20137778 PMID:25802247
- GRXCR2: green, (biallelic; Deafness, autosomal recessive 101, MIM#	615837) PMID:24619944 PMID:33528103
- GSDME: green, (monoallelic; Deafness, autosomal dominant 5, MIM# 600994) PMID:9771715 PMID:14676472
- HARS2: green, (biallelic; Perrault syndrome 2, MIM#	614926) PMID:21464306 PMID:27650058
- HGF: green, (biallelic; Deafness, autosomal recessive 39, MIM# 608265) PMID:19576567 PMID:27488639
- HOMER2: green, (monoallelic; Deafness, autosomal dominant 68, MIM# 616707) PMID:25816005 PMID:30047143
- HSD17B4: green, (biallelic; Perrault syndrome 1, MIM# 233400) PMID:24553428 PMID:23181892
- IKZF2: green, (monoallelic; nonsyndromic genetic hearing loss MONDO:0019497, IKZF2-related)
- ILDR1: green, (biallelic; Deafness, autosomal recessive 42, MIM# 609646) PMID:21255762 PMID:23226338
- KARS1: green, (biallelic; Deafness, autosomal recessive 89, MIM#	613916) PMID:14975237 PMID:23768514
- KCNE1: green, (biallelic; Jervell and Lange-Nielsen syndrome 2, MIM# 612347)
- KCNQ1: green, (biallelic; Jervell and Lange-Nielsen syndrome, MIM# 220400)
- KCNQ4: green, (monoallelic; Deafness, autosomal dominant 2A, MIM#	600101) PMID:10369879
- KIT: green, (monoallelic; Piebaldism, MIM#	172800)
- KITLG: amber, (monoallelic; Deafness, autosomal dominant 69, unilateral or asymmetric, MIM#	616697) PMID:26522471
- LARS2: green, (biallelic; Perrault syndrome 4, MIM#615300) PMID:23541342 PMID:27650058
- LHFPL5: green, (biallelic; Deafness, autosomal recessive 67, MIM# 610265) PMID:16459341 PMID:16752389
- LMX1A: green, (both monoallelic and biallelic (but biallelic mutations cause a more severe disease form); Deafness, autosomal dominant 7 MIM#601412; Deafness, autosomal recessive) PMID:29971487 PMID:29754270
- LOXHD1: green, (biallelic; Deafness, autosomal recessive 77, MIM# 613079) PMID:19732867 PMID:25792669
- LRTOMT (leucine rich transmembrane and O-methyltransferase domain containing): green, (biallelic; Deafness, autosomal recessive 63, MIM# 611451) PMID:18953341 PMID:18794526
- MAP3K1: red, (biallelic; Hearing loss disorder, MONDO:0005365, MAP3K1-related) PMID:39062623
- MARVELD2: green, (biallelic; Deafness, autosomal recessive 49, MIM# 610153) PMID:17186462 PMID:18084694
- MEPE: amber, (monoallelic; Nonsyndromic genetic hearing loss, MONDO:0019497, MEPE-related; hereditary congenital facial paresis) PMID:30287925
- MINAR2: green, (biallelic; Deafness, autosomal recessive 120, OMIM:620238) PMID:35727972
- MIR96: amber, (monoallelic; Deafness, autosomal dominant 50, MIM# 613074) PMID:19363479 PMID:29325119
- MITF: green, (monoallelic; Waardenburg syndrome, type 2A, MIM# 193510) PMID:7874167 PMID:23512835
- MPDZ: red, (biallelic; Nonsyndromic genetic hearing loss MONDO:0019497, MPDZ-related) PMID:34135477 PMID:29026089
- MPZL2: green, (biallelic; Deafness, autosomal recessive 111, MIM#618145) PMID:29982980 PMID:29961571
- MSRB3: green, (biallelic; Deafness, autosomal recessive 74, MIM# 613718) PMID:21185009 PMID:24191262
- MVD: red, (biallelic; Nonsyndromic genetic hearing loss MONDO:0019497, MPDZ-related) PMID:34135477
- MYH14: green, (monoallelic; Deafness, autosomal dominant 4A, MIM# 600652)
- MYH9: green, (monoallelic; Deafness, autosomal dominant 17, MIM# 603622; Macrothrombocytopenia and granulocyte inclusions with or without nephritis or sensorineural hearing loss, MIM# 155) PMID:9390828 PMID:24890873
- MYO15A (myosin XVA): green, (biallelic; Deafness, autosomal recessive 3, MIM# 600316) PMID:27375115 PMID:26226137
- MYO6: green, (both monoallelic and biallelic (but biallelic mutations cause a more severe disease form); Deafness, autosomal dominant 22, MIM# 606346; Deafness, autosomal recessive 37, MIM# 607821) PMID:24105371 PMID:11468689
- MYO7A: green, (both monoallelic and biallelic; Deafness, autosomal dominant 11, MIM# 601317; Deafness, autosomal recessive 2, 600060) PMID:9354784 PMID:15300860
- NARS2: amber, (biallelic; Deafness, autosomal recessive 94, MIM#618434) PMID:25807530
- NCOA3: red, (monoallelic; Non-syndromic hearing loss) PMID:33326993
- OSBPL2: green, (monoallelic; Deafness, autosomal dominant 67, MIM# 616340) PMID:30894143 PMID:31451425
- OTOA: green, (biallelic; Deafness, autosomal recessive 22, MIM# 607039) PMID:11972037 PMID:19888295
- OTOF: green, (biallelic; Auditory neuropathy, autosomal recessive, 1 (MIM # 601071); Deafness, autosomal recessive 9 (MIM # 601071) PMID:22906306 PMID:16371502
- OTOG: green, (biallelic; Deafness, autosomal recessive 18B, MIM#614945) PMID:23122587 PMID:29800624
- OTOGL: green, (biallelic; Deafness, autosomal recessive 84B, MIM# 614944) PMID:23122586 PMID:23850727
- P2RX2 (purinergic receptor P2X 2): green, (monoallelic; Deafness, autosomal dominant 41, MIM#608224) PMID:23345450 PMID:24211385
- PAX3: green, (both monoallelic and biallelic (but biallelic mutations cause a more severe disease form); Waardenburg syndrome, type 1, MIM# 193500) PMID:27759048 PMID:7897628
- PCDH15: green, (biallelic; Usher syndrome, type 1F, MIM# 602083; Deafness, autosomal recessive 23, MIM# 609533) PMID:11398101 PMID:11487575
- PDZD7: green, (biallelic; Deafness, autosomal recessive 57, MIM# 618003) PMID:19028668 PMID:26416264
- PJVK: green, (biallelic; Deafness, autosomal recessive 59, MIM# 610220) PMID:16804542 PMID:26166082
- PKHD1L1: green, (biallelic; non syndromic hearing loss (MONDO:0020678)) PMID:38459354
- PLS1: green, (monoallelic; Deafness, autosomal dominant 76, MIM#	618787) PMID:31397523 PMID:31432506
- POU3F4: green, (x-linked; Deafness, X-linked 2, MIM# 304400) PMID:31786483 PMID:30176854
- PPIP5K2: amber, (biallelic; Deafness, autosomal recessive 100, MIM#	618422) PMID:29590114
- PRPS1: green, (x-linked; Deafness, X-linked 1, MIM# 304500; Charcot-Marie-Tooth disease, X-linked recessive, 5, MIM# 311070) PMID:24961627 PMID:20021999
- PTPRQ (protein tyrosine phosphatase receptor type Q): green, (both monoallelic and biallelic; Deafness, autosomal recessive 84A, MIM# 613391; Deafness, autosomal dominant 73, MIM# 617663) PMID:33229591 PMID:20346435
- RDX: green, (biallelic; Deafness, autosomal recessive 24, MIM# 611022) PMID:17226784 PMID:19215054
- REST (RE1 silencing transcription factor): amber, (monoallelic; Deafness, autosomal dominant 27, MIM# 612431) PMID:29961578 PMID:34828371
- RIPOR2: amber, (both monoallelic and biallelic; Deafness, autosomal recessive 104, MIM#	616515; Deafness, autosomal dominant 21, MIM# 607017) PMID:24958875 PMID:32631815
- ROR1: amber, (biallelic; Deafness, autosomal recessive 108, MIM#	617654) PMID:27162350
- S1PR2: green, (biallelic; Deafness, autosomal recessive 68, MIM#	610419) PMID:29776397 PMID:27383011
- SERPINB6: green, (biallelic; Deafness, autosomal recessive 91, MIM# 613453) PMID:25719458 PMID:23669344
- SEZ6: red, (biallelic; Nonsyndromic genetic hearing loss MONDO:0019497, SEZ6-related) PMID:34135477
- SIX1: green, (monoallelic; Deafness, autosomal dominant 23, MIM# 605192; Brancio-otic syndrome MIM# 608389) PMID:15141091 PMID:18330911
- SLC26A4: green, (biallelic; Deafness, autosomal recessive 4, with enlarged vestibular aqueduct, MIM#600791; Pendred syndrome, MIM#274600) PMID:19204907 PMID:9618167
- SLC26A5: amber, (biallelic; Deafness, autosomal recessive 61, MIM#	613865) PMID:26969326 PMID:24164807
- SLITRK6 (SLIT and NTRK like family member 6): green, (biallelic; Deafness and myopia, MIM#221200) PMID:29551497 PMID:23543054
- SMARCA4: red, (monoallelic; Otosclerosis MONDO:0005349, SMARCA4-related) PMID:37399313
- SMPX (small muscle protein X-linked): green, (x-linked; Deafness, X-linked 4, MIM# 300066) PMID:21549342 PMID:21549336
- SNAI2: amber, (biallelic; Waardenburg syndrome, type 2D, MIM# 608890) PMID:30936914 PMID:12444107
- SOX10: green, (monoallelic; PCWH syndrome (MIM#609136); Waardenburg syndrome, type 2E, with or without neurologic involvement (MIM#611584)) PMID:23643381 PMID:24845202
- SPATC1L: amber, (both monoallelic and biallelic; Deafness) PMID:30177775
- SPNS2: amber, (biallelic; Deafness, autosomal recessive 115, MIM#	618457) PMID:30973865 PMID:25356849
- STRC: green, (biallelic; Deafness, autosomal recessive 16, MIM# 603720) PMID:11687802 PMID:26011646
- STX4: amber, (biallelic; Deafness, autosomal recessive 123, MIM# 620745) PMID:36355422
- SYNE4: green, (biallelic; Deafness, autosomal recessive 76, MIM# 615540) PMID:28958982 PMID:23348741
- TBC1D24: green, (both monoallelic and biallelic; Deafness, autosomal dominant 65, MIM#616044; DOORS syndrome, MIM#220500) PMID:24387994 PMID:24729539
- TECTA: green, (both monoallelic and biallelic; Deafness, autosomal recessive 21 603629; Deafness, autosomal dominant 8/12 601543) PMID:22718023 PMID:17136632
- TECTB: red, (monoallelic; Hearing loss disorder, MONDO:0005365, TECTB-related) PMID:40832383
- TIMM8A: green, (x-linked; Mohr-Tranebjaerg syndrome, MIM# 304700) PMID:11803487 PMID:11405816
- TMC1: green, (both monoallelic and biallelic; Deafness, autosomal dominant 36, MIM# 606705; Deafness, autosomal recessive 7, MIM# 600974) PMID:11850618 PMID:17250663
- TMEM132E: amber, (biallelic; Deafness, autosomal recessive 99, MIM#	618481) PMID:25331638
- TMEM43: amber, (monoallelic; Auditory neuropathy, autosomal dominant 3, MIM#	619832) PMID:34050020
- TMIE: green, (biallelic; Deafness, autosomal recessive 6, MIM# 600971) PMID:12145746 PMID:19438934
- TMPRSS3: green, (biallelic; Deafness, autosomal recessive 8/10, MIM#601072) PMID:21786053 PMID:17551081
- TMTC2: red, (both monoallelic and biallelic; Deafness, autosomal dominant; Deafness, autosomal recessive 122, MIM# 620714) PMID:29671961 PMID:27311106
- TNC: amber, (monoallelic; Deafness, autosomal dominant 56, MIM# 615629) PMID:23936043 PMID:34093110
- TOGARAM2: red, (biallelic; Nonsyndromic genetic hearing loss (MONDO:0019497), TOGARAM2-related)
- TOP2B: amber, (monoallelic; Autosomal dominant deafness) PMID:31198993
- TPRN: green, (biallelic; Deafness, autosomal recessive 79, MIM# 613307) PMID:19603065 PMID:20170898
- TRIOBP: green, (biallelic; Deafness, autosomal recessive 28, MIM# 609823) PMID:16385458 PMID:16385457
- TRRAP (transformation/transcription domain associated protein): red, (monoallelic; Deafness, autosomal dominant 75  MIM#618778)
- TUBB4B: green, (monoallelic; Leber congenital amaurosis with early-onset deafness) PMID:29198720
- USH1C: green, (biallelic; Usher syndrome, type 1C, MIM# 276904; Deafness, autosomal recessive 18A, MIM# 602092) PMID:10973247 PMID:10973248
- USH1G: green, (biallelic; Usher syndrome, type 1G, MIM# 606943)
- USH2A: green, (biallelic; Usher syndrome, type 2A, MIM# 276901)
- USP48: green, (monoallelic; Deafness, autosomal dominant 85, MIM# 620227) PMID:34059922
- WBP2: amber, (biallelic; Deafness, autosomal recessive 107, MIM#	617639) PMID:26881968
- WFS1: green, (both monoallelic and biallelic; Deafness, autosomal dominant 6/14/38, MIM# 600965; Wolfram syndrome 1 222300) PMID:11709537 PMID:12073007
- WHRN: green, (biallelic; Usher syndrome, type 2D, MIM# 611383; Deafness, autosomal recessive 31, MIM# 607084) PMID:17171570 PMID:21738389

Panel: Deafness_Isolated
This panel contains genes for conditions that present with isolated deafness in childhood and early adulthood. For individuals with additional features at the time of presentation, adult-onset hearing loss and for infants early in the diagnostic trajectory, consider using the more comprehensive Deafness_IsolatedAndComplex panel. With thanks to Dr Lilian Downie for the design of this panel. This panel is maintained by VCGS.
Parent terms: is a Hearing and ear disorders
